Organism: Mus musculus
Source: Enrichr library KOMP2 Mouse Phenotypes 2022
Set type: genes associated with a phenotype
Resource: https://www.mousephenotype.org/

Genes (37):
Adcy1, Agl, Ap4e1, Ascl5, Barx2, Birc6, C1qtnf3, Cog5, Cst6, Cul9, Ints12, Irf6, Kat14, Lrrk1, Mks1, Mxra7, Pdia4, Pitpnc1, Ppp2r2b, Prkaa2, Ptprm, Rnf168, Rnf208, S100b, Sbsn,
Sirt3, Slc28a3, Sparc, Sptbn2, Stmn2, Tcf20, Tcf7l1, Tpm1, Trpm1, Trub1, Tyro3, Ubxn10

Gene list: Increased Circulating Creatine Kinase Level (MP:0010090)
